Organism: Mus musculus
Source: miEAA, GO Annotations indirect mature

microRNAs (15):
mmu-miR-665-3p, mmu-miR-142a-5p, mmu-miR-876-5p, mmu-miR-1195, mmu-miR-5135, mmu-miR-3082-5p, mmu-miR-3089-5p, mmu-miR-1199-5p, mmu-miR-759, mmu-miR-298-5p, mmu-miR-340-5p, mmu-miR-139-5p, mmu-miR-363-5p, mmu-miR-709, mmu-miR-804

microRNA set: ribosylnicotinate kinase activity (GO:0061769)
